GO term: retina layer formation
Species: Sus scrofa
Database: Gene Ontology annotations
Description: The process in which the vertebrate retina is organized into three laminae: the outer nuclear layer (ONL), which contains photoreceptor nuclei; the inner nuclear layer (INL), which contains amacrine, bipolar and horizontal cells; and the retinal ganglion cell (RGC) layer. Between the inner and outer nuclear layers, the outer plexiform layer (OPL) contains connections between the photoreceptors and bipolar and horizontal cells. The inner plexiform layer (IPL) is positioned between the INL and the ganglion cell layer and contains the dendrites of RGCs and processes of bipolar and amacrine cells. Spanning all layers of the retina are the radially oriented Mueller glia.
Identifier: GO:0010842
Synonyms: retinal lamination; retinal layer formation
Parent terms: is a anatomical structure formation involved in morphogenesis; part of neural retina development; part of retina morphogenesis in camera-type eye
Aspect: biological process
Evidence codes: IBA biological aspect of ancestor; IEA electronic annotation

Genes annotated directly (2):
- RDH13 (retinol dehydrogenase 13): involved in, IBA
- RS1 (retinoschisin 1): involved in, IBA

Genes annotated directly: involved in, IEA (8):
PTF1A, HIPK2, LHX1, TSPAN12, MEGF11, PTPRM, TFAP2B, HIPK1
